# TPM3

Organism: Homo sapiens
Source: miEAA, miRTarBase mature

microRNAs (162):
hsa-miR-1-3p, hsa-miR-1276, hsa-miR-1293, hsa-miR-1295b-5p, hsa-miR-1302, hsa-miR-130a-5p, hsa-miR-1321, hsa-miR-133a-3p, hsa-miR-133b, hsa-miR-138-1-3p, hsa-miR-145-5p, hsa-miR-146b-3p, hsa-miR-15a-5p, hsa-miR-15b-5p, hsa-miR-16-5p, hsa-miR-181c-3p, hsa-miR-1827, hsa-miR-1910-3p, hsa-miR-1912-3p, hsa-miR-195-5p, hsa-miR-197-5p, hsa-miR-200c-5p, hsa-miR-214-3p, hsa-miR-216b-5p, hsa-miR-218-5p,
hsa-miR-2278, hsa-miR-23a-3p, hsa-miR-23b-3p, hsa-miR-23c, hsa-miR-2467-3p, hsa-miR-25-5p, hsa-miR-26b-5p, hsa-miR-29b-2-5p, hsa-miR-3132, hsa-miR-3148, hsa-miR-3163, hsa-miR-3173-3p, hsa-miR-3180, hsa-miR-3180-3p, hsa-miR-3190-5p, hsa-miR-3196, hsa-miR-3199, hsa-miR-339-5p, hsa-miR-3614-3p, hsa-miR-3619-5p, hsa-miR-363-5p, hsa-miR-365a-5p, hsa-miR-365b-5p, hsa-miR-371b-3p, hsa-miR-377-5p,
hsa-miR-383-5p, hsa-miR-3926, hsa-miR-3929, hsa-miR-424-5p, hsa-miR-4257, hsa-miR-4282, hsa-miR-4294, hsa-miR-4297, hsa-miR-4298, hsa-miR-4330, hsa-miR-4421, hsa-miR-4428, hsa-miR-4451, hsa-miR-4478, hsa-miR-4483, hsa-miR-4497, hsa-miR-4510, hsa-miR-4515, hsa-miR-4533, hsa-miR-4537, hsa-miR-455-3p, hsa-miR-4635, hsa-miR-4648, hsa-miR-4649-3p, hsa-miR-4651,
hsa-miR-4684-5p, hsa-miR-4687-5p, hsa-miR-4690-3p, hsa-miR-4695-5p, hsa-miR-4717-3p, hsa-miR-4722-5p, hsa-miR-4724-5p, hsa-miR-4739, hsa-miR-4747-5p, hsa-miR-4756-5p, hsa-miR-4768-3p, hsa-miR-4779, hsa-miR-4786-3p, hsa-miR-485-5p, hsa-miR-488-3p, hsa-miR-497-5p, hsa-miR-506-5p, hsa-miR-5195-3p, hsa-miR-5196-5p, hsa-miR-545-3p, hsa-miR-548s, hsa-miR-550a-3p, hsa-miR-5581-5p, hsa-miR-5681a, hsa-miR-5685,
hsa-miR-5690, hsa-miR-5699-3p, hsa-miR-570-3p, hsa-miR-593-3p, hsa-miR-6077, hsa-miR-608, hsa-miR-6081, hsa-miR-6086, hsa-miR-6124, hsa-miR-6127, hsa-miR-6129, hsa-miR-6130, hsa-miR-6133, hsa-miR-615-3p, hsa-miR-6499-3p, hsa-miR-6510-5p, hsa-miR-6511a-5p, hsa-miR-6516-5p, hsa-miR-658, hsa-miR-665, hsa-miR-6715a-3p, hsa-miR-6715b-3p, hsa-miR-6730-5p, hsa-miR-6732-5p, hsa-miR-6745,
hsa-miR-6746-5p, hsa-miR-6752-5p, hsa-miR-6756-5p, hsa-miR-6758-3p, hsa-miR-6766-5p, hsa-miR-6768-5p, hsa-miR-6771-5p, hsa-miR-6776-5p, hsa-miR-6779-3p, hsa-miR-6801-5p, hsa-miR-6808-5p, hsa-miR-6816-5p, hsa-miR-6818-3p, hsa-miR-6832-5p, hsa-miR-6835-5p, hsa-miR-6838-5p, hsa-miR-6842-5p, hsa-miR-6843-3p, hsa-miR-6847-5p, hsa-miR-6848-3p, hsa-miR-6861-5p, hsa-miR-6873-5p, hsa-miR-6884-5p, hsa-miR-6891-5p, hsa-miR-6893-5p,
hsa-miR-6895-3p, hsa-miR-7106-5p, hsa-miR-7110-5p, hsa-miR-7160-5p, hsa-miR-761, hsa-miR-765, hsa-miR-7843-3p, hsa-miR-7977, hsa-miR-8052, hsa-miR-92a-3p, hsa-miR-940, hsa-miR-9500
